microRNA set: SETX
Species: Homo sapiens
Database: miEAA, NPInter mature

microRNAs (52):
hsa-miR-101-3p, hsa-miR-1228-3p, hsa-miR-125a-3p, hsa-miR-1267, hsa-miR-130a-3p, hsa-miR-136-3p, hsa-miR-146b-3p, hsa-miR-154-3p, hsa-miR-16-1-3p, hsa-miR-186-3p, hsa-miR-19a-3p, hsa-miR-19b-1-5p, hsa-miR-23a-3p, hsa-miR-23b-3p, hsa-miR-23c, hsa-miR-26a-1-3p, hsa-miR-26a-2-3p, hsa-miR-26b-3p, hsa-miR-2909, hsa-miR-302f, hsa-miR-3065-3p, hsa-miR-3120-3p, hsa-miR-3140-3p, hsa-miR-3163, hsa-miR-3168,
hsa-miR-32-3p, hsa-miR-367-3p, hsa-miR-372-3p, hsa-miR-377-3p, hsa-miR-4269, hsa-miR-4282, hsa-miR-4288, hsa-miR-493-3p, hsa-miR-495-3p, hsa-miR-514b-3p, hsa-miR-548a-5p, hsa-miR-548b-3p, hsa-miR-548c-3p, hsa-miR-548d-3p, hsa-miR-548g-3p, hsa-miR-548h-5p, hsa-miR-548i, hsa-miR-548j-5p, hsa-miR-548p, hsa-miR-548w, hsa-miR-548x-3p, hsa-miR-552-3p, hsa-miR-559, hsa-miR-622, hsa-miR-629-3p,
hsa-miR-632, hsa-miR-664a-3p
